Gene set: KDR
Species: Homo sapiens
Database: Harmonizome dataset MSigDB Cancer Gene Co-expression Modules
Description: kinase insert domain receptor. Vascular endothelial growth factor (VEGF) is a major growth factor for endothelial cells. This gene encodes one of the two receptors of the VEGF. This receptor, known as kinase insert domain receptor, is a type III receptor tyrosine kinase. It functions as the main mediator of VEGF-induced endothelial proliferation, survival, migration, tubular morphogenesis and sprouting. The signalling and trafficking of this receptor are regulated by multiple factors, including Rab GTPase, P2Y purine nucleotide receptor, integrin alphaVbeta3, T-cell protein tyrosine phosphatase, etc.. Mutations of this gene are implicated in infantile capillary hemangiomas. [provided by RefSeq, May 2009] (NCBI Entrez Gene Database, 3791)
Link: http://www.broadinstitute.org/gsea/msigdb/cards/MORF_KDR
Set type: co-expressed gene
Association: gene-gene associations by co-expression of genes across collections of microarray samples
Measurement: gene expression by microarray or RNA-seq

Genes (95):
ABCB10, ABCC8, ABO, ACKR1, ADAMTSL3, AMOT, AOC4P, AQP7, ARL3, ASB4, ATXN3, BMP10, CADM4, CAMK4, CCL16, CD8A, CDC73, COL14A1, COL19A1, COL8A1, COLGALT2, COX6A2, CXCL5, CYP2E1, DBT,
DKFZP434C153, DMD, EDIL3, EPHB2, ERCC4, EXOC6B, F2RL3, FAM153B, FAS, FBXL4, FGF18, FSHR, FZD5, GJB5, GPR171, GUCY2F, H3C6, HNF1A, IGKV7-3, IL11RA, IL16, ITIH3, JRKL, KDR, KNG1,
KRT2, KRT34, LGI1, MAGEA9, MC5R, MLLT10, MYL3, NPFF, NR1I2, NR3C2, NTNG2, NTRK3, OCM, OPLAH, P2RY10, PART1, PCDHGB7, PGM3, PHLDB1, PHOX2B, PLA2R1, POLR1HASP, POU6F1, PSG1, PTPRB,
PVR, RAD51D, RREB1, RXRG, S100A5, SERPINA4, SGCD, SGPL1, SIM2, SLC22A6, SLC4A8, SLC6A2, SPA17, SUPT3H, TBX19, TMEM26, TSSK2, VSTM4, ZNF266, ZSCAN26
